# Small Ligand GPCRs

Organism: Mus musculus
Source: miEAA, miRPathDB WikiPathways mature

microRNAs (3):
- mmu-miR-1927
- mmu-miR-3102-3p
- mmu-miR-343
